Organism: Mus musculus
Source: miEAA, GO Annotations indirect mature

microRNAs (2):
mmu-miR-149-5p, mmu-miR-30e-5p

microRNA set: metanephric renal vesicle morphogenesis (GO:0072283)
